NAD+ Signalling Pathway (Cancer)
Mus musculus, PathWhiz, Enrichment Map gene sets

Identifier: PW084315
Note: members projected from human orthologs

Genes (10):
- Aifm2 (apoptosis-inducing factor, mitochondrion-associated 2)
- Cd38 (CD38 antigen)
- Nadk (NAD kinase)
- Nampt (nicotinamide phosphoribosyltransferase)
- Nmnat1 (nicotinamide nucleotide adenylyltransferase 1)
- Nmnat2 (nicotinamide nucleotide adenylyltransferase 2)
- Nmnat3 (nicotinamide nucleotide adenylyltransferase 3)
- Nqo1 (NAD(P)H dehydrogenase, quinone 1)
- Sirt1 (sirtuin 1)
- Trp53 (transformation related protein 53)
